Organism: Homo sapiens
Source: ChEA3 tissue library, innate immunity
Content: genes co-expressed with the factor in samples of this tissue

Co-expressed genes (300):
ATAD1 ATRX HLTF NAPB HMGN1 LSM14A MAP9 NAP1L1 SCD5 RCN2 MATR3 RP11-382A20.3 RSBN1 KIF3A NPAS3 MAGEF1 TCAF1 NUDT11 FAM171A1 HSDL1 OGA NTM HTATSF1 NCBP2 SNAP91
PPP2R5E POU4F1 CLASP2 PTPN11 CASD1 ABI2 HNRNPDL KIAA0408 USP22 NREP IRX2 TTC3 PSIP1 TMTC4 B3GALNT1 NOVA1 MORN4 ELAVL4 NADK2 CD24 TMEM35A NUDT3 GNG2 UBE3A NUCKS1
FEZ1 ZNF606 FRRS1L NAP1L2 SCHIP1 RGMB TUBB2B CDH2 KIF26B SLC30A9 PIP4K2B CEP97 SCAMP1 CPE RBFOX2 CASK REEP1 MRFAP1L1 RFX4 ZIC2 CTNNA2 GPM6A SYT4 DZIP3 SOX11
ZIC1 TSPAN6 NSG2 ST8SIA1 STMN2 NDRG4 PKIA PRKCI NAP1L3 KIF21A SPAST CRMP1 EN1 CDK5R1 GPM6B ZC3H13 POU3F3 RCOR2 EBF3 TMEM14A SOBP OBI1 FNBP1L FGF11 PREPL
ARK2C PPFIA2 ST6GAL2 BCL11B SEMA6A NMNAT2 SMC3 NSD3 RBFOX1 CEBPG VANGL2 RUNX1T1 NFIA SHC3 INA MSL1 SMARCC2 FHL1 PHF21B CCDC184 DCLK2 PHF14 PFN2 TRAM1L1 CHL1
TUB ZFYVE9 SULT4A1 LRRN1 NR2F2 ADCYAP1 ANKRD26 ELAVL2 GYG2 IL17RD PURG CLCN3 PDZRN3 MAPK10 NCAN PAX3 WASF1 PCDHB14 RNF182 NOL4 AASDHPPT NFIB CBX1 CASTOR3P DIRAS1
SLC35F1 EGLN1 ATP1A3 SPTBN1 NLGN4X SLC17A6 APLP1 SLC25A4 BEX1 DDAH1 SEPTIN7 PTPRD DYNC1LI2 DZIP1 RALGPS1 NRXN1 PNMA8A SNAP25 TRIB2 NUDCD2 TUSC3 CXADR ENO2 DCLK1 CTNND2
SLAIN1 PAK3 PTN CADPS DAB1 GNAO1 LMTK3 NXPH4 PGAP4 TUBB4A PPP1R3C ATCAY KIFAP3 MAGED4B TSPAN5 TOP2B RSF1 SOX1 DPYSL3 DLG2 KLHDC2 SIX2 PAFAH1B1 PPP2R2B NHLH2
EPHA7 FER EBF2 NFYB ZNF536 NAP1L5 DHX40 KIF5C TCEAL2 PROM1 AP2B1 SEPTIN2 DPP10 PJA1 NEGR1 CEP290 CBY1 CHGB SMARCA1 PARD3 SERTAD4 CLIP3 MYT1L MAGI1 ZNF711
GPRASP1 DACT1 NDFIP1 ARFGEF3 GPRASP2 ARHGAP35 GRIA4 DBN1 IDS FBXO11 DACH1 ZNF292 CNR1 ADGRB3 AGAP1 TMOD2 MEX3A NCAM2 NLGN3 POU3F2 GRIA2 RALYL MARK1 MLLT11 ZMYND11
GRIA3 DNER RAB3C PIK3R3 SCN3B CHD5 NEO1 ROBO2 SGCB DIRAS3 SORBS1 PYGO1 SOX4 MAP6 GRIA1 DCX MYH10 ARHGAP21 ANK2 RGS8 AKAP9 KIAA1549 CLASP1 ZNF532 LRRC7
MAP2 CACNA1C PCP4L1 TMEM178B KIAA1549L MCF2L ARHGEF25 SV2A NALF1 CBLN1 MAST1 ADGRL3 SPIN1 GOLGA2P10 SACS SOX9 IGDCC4 PNMA2 KLC1 OLFM1 DPYSL5 YWHAZ CACHD1 RAB6B KCTD3

Transcription factor: ZNF770 (zinc finger protein 770)
